calcium export from the mitochondrion
Sus scrofa, Gene Ontology annotations

A process in which a calcium ion (Ca2+) is transported out of the mitochondrial matrix, and into the cytosol.

Identifier: GO:0099093
Synonyms: calcium ion transmembrane export from mitochondrion; mitochondrial calcium release
Parent terms: is a mitochondrial calcium ion transmembrane transport; is a release of sequestered calcium ion into cytosol
Aspect: biological process
Evidence codes: IBA biological aspect of ancestor; IEA electronic annotation

Genes annotated directly (3):
- GHITM (growth hormone inducible transmembrane protein): involved in, IBA; IEA
- LETM1 (leucine zipper and EF-hand containing transmembrane protein 1): involved in, IEA
- SLC8B1 (solute carrier family 8 member B1): involved in, IBA; IEA
